# Hermansky-Pudlak syndrome 1

Organism: Mus musculus
Source: Rat Genome Database disease ontology annotations
Evidence codes: IAGP association of genotype and phenotype; ISO sequence orthology

A Hermansky-Pudlak syndrome that has material basis in homozygous or compound heterozygous mutation in the HPS1 gene on chromosome 10q24.

Genes annotated directly (9):
- Hps6 (HPS6, biogenesis of lysosomal organelles complex 2 subunit 3): ISO from ClinVar PMID:12548288
- Ap3b1 (adaptor-related protein complex 3, beta 1 subunit): ISO from ClinVar PMID:25741868
- Hps5 (HPS5, biogenesis of lysosomal organelles complex 2 subunit 2): ISO from ClinVar PMID:25741868
- Hps1 (HPS1, biogenesis of lysosomal organelles complex 3 subunit 1): IAGP from MouseDO; ISO from CTD; ISO from OMIM; 3 more
- Etv6 (ets variant 6): ISO from ClinVar PMID:25741868
- Hps3 (HPS3, biogenesis of lysosomal organelles complex 2 subunit 1): ISO from ClinVar PMID:24033266
- Bloc1s6 (biogenesis of lysosomal organelles complex-1, subunit 6, pallidin): ISO from ClinVar PMID:25741868
- Rab27a (RAB27A, member RAS oncogene family): IAGP from MouseDO
- Ap3d1 (adaptor-related protein complex 3, delta 1 subunit): IAGP from MouseDO

Identifier: DOID:0060539
Synonyms: albinism with hemorrhagic diathesis and pigmented reticuloendothelial cells; delta storage pool disease; HPS1; HPS1-RELATED CONDITION
Parent terms: is a Hermansky-Pudlak syndrome; is a Albinism
